# Molluscum contagiosum virus subtype 1 MC062R (gene: MC062R)

Organism: Homo sapiens
Source: Enrichr library Virus-Host PPI P-HIPSTer 2020
Set type: human proteins that interact, or are predicted to interact, with a virus or viral protein
Resource: http://phipster.org/

Genes (14):
- BRCA1 (BRCA1 DNA repair associated)
- TARS1 (threonyl-tRNA synthetase 1)
- APP (amyloid beta precursor protein)
- ELAVL1 (ELAV like RNA binding protein 1)
- GRB2 (growth factor receptor bound protein 2)
- CD8A (CD8 subunit alpha)
- SRC (SRC proto-oncogene, non-receptor tyrosine kinase)
- BAG3 (BAG cochaperone 3)
- STAT3 (signal transducer and activator of transcription 3)
- EZR (ezrin)
- STAT1 (signal transducer and activator of transcription 1)
- LILRB1 (leukocyte immunoglobulin like receptor B1)
- VCAM1 (vascular cell adhesion molecule 1)
- ATM (ATM serine/threonine kinase)
